# leucine zipper domain binding

Organism: Rattus norvegicus
Source: Gene Ontology annotations
Aspect: molecular function
Evidence codes: IEA electronic annotation; IPI physical interaction; ISO sequence orthology

Binding to a leucine zipper domain, a protein secondary structure exhibiting a periodic repetition of leucine residues at every seventh position over a distance covering eight helical turns.

Genes annotated directly (5):
- Aatf (apoptosis antagonizing transcription factor): enables, IPI with Bloc1s2 PMID:17552904; ISO
- Atf4 (activating transcription factor 4): enables, IEA; ISO
- Cdc5l (cell division cycle 5-like): enables, IPI with Dapk3 PMID:11884640
- Nrl (neural retina leucine zipper): enables, IEA; ISO
- Scn2a (sodium voltage-gated channel alpha subunit 2): enables, IPI with Akap7 PMID:17360357

Genes annotated directly: enables, ISO (8):
- Mrtfa (myocardin related transcription factor A)
- Dapk3 (death-associated protein kinase 3)
- Ddit3 (DNA-damage inducible transcript 3)
- Pmf1 (polyamine-modulated factor 1)
- Crx (cone-rod homeobox)
- Jdp2 (Jun dimerization protein 2)
- Pawr (pro-apoptotic WT1 regulator)
- Atf2 (activating transcription factor 2)

Identifier: GO:0043522
Synonyms: leucine zipper binding
Parent terms: is a LRR domain binding
